HMBOX1 (homeobox containing 1)
Homo sapiens, ChEA3, ARCHS4 co-expression library

Content: the 300 genes whose expression follows the factor's most closely across public RNA-seq samples

Co-expressed genes (300):
RNASE9, OR8B5P, CEACAMP8, MTND2P18, SMIM8, RPL22P22, PLEKHH3, HECW1, CHD2, SLC9A4, KMT2C, EIF5A, NEK5, HERC2P5, HERC2P8, U2AF2, TNRC6B, TPTE2P3, NACC1, FAM221A, CREBRF, APH1A, SMG1P1, ZBTB37, TIGD1,
MACF1, BAZ2B, PTPA, PKM, RAB1B, SPECC1L-ADORA2A, RPAP2, GANAB, ZNF445, MBD5, GNRHR2, SDF4, KDM6A, NKTR, POLR1HASP, CFL1, ANKRD36, MGAT4B, CHD9, BIRC6, PRPF19, HERC1, P4HB, RAB5C, GIPC1,
ZBTB8A, SMG1, LRRC59, MPV17L, SZRD1, SNRPB, SLC39A7, FAM117B, ZNF280D, SMG1P3, AGO3, TUT4, TMED9, ADRM1, KMT2A, GTF2IP20, CCDC144A, ZNF8, MDM4, HDGF, VPS13C, IRAK1, PFN1, ZNF713, RPL8,
DRD5, BLTP1, ZNF431, ZNF37BP, NME2, OR7E94P, MGA, BSG, INTU, WDR1, VPS13B, TRAF7, TPD52L2, LMNB2, ARID1B, ZNF292, DMAC2L, N4BP2L2, AHCY, UBN2, RAD23B, POLR2J3, MRPL12, TRIM28, PPP1R14B,
MYLK3, MYO1C, NIBAN2, PHB1, SLC35E3, AKAP9, FRYL, RIMS2, PARGP1, ZNF382, RND1, KIAA1328, ADAMTSL3, PRKCSH, OPHN1, CORO1B, SLC27A4, MYB, NELFB, FSIP2, CENPB, PDIA3, ICMT, HNRNPAB, GNB2,
SEC61A1, CAPNS1, AASDH, ACTN4, EIF4G1, SLC39A1, CAPN1, YKT6, AKT1S1, LASP1, NPIPB4, CNKSR3, SZT2, PLCB3, LRRC37A4P, REV3L, PRELID1, FAM228B, GPATCH2L, NFE2L1, ISY1-RAB43, CCT7, CNTNAP3B, PPIB, SFT2D2,
ANKRD36BP2, ZNF506, PHIP, UPF1, BPTF, ZNF383, DCDC1, SLC52A1, MORN3, ACTN1, ARHGDIA, TNFRSF12A, FGD2, CTCFL, CLN5, ATP9B, PDIA4, CHMP4B, ACOT11, AP1S1, BAX, LAMP1, ARF3, ZNF555, RHOC,
RPL29, CNOT12, USP34, FRK, FBXL20, RBM5, MYO9A, BRWD1, FER1L5, CD151, DDHD1, MIPOL1, ALMS1, AP2M1, SLC16A7, BCAP31, SYNE2, ZNF519, HELB, TKT, TEX9, PDIA6, KDM5A, TAOK1, ZNF154,
PSMD3, PSMD2, RPS6KA5, ZNF793, EFCAB12, CCDC171, AP2S1, SLFN12L, LRRC37B, ODF2L, CECR7, TUBB4B, CLUH, BMS1P1, WDFY3, MCF2L2, ZNF605, CATSPERG, ZNF37A, SDCCAG8, AP4S1, HNRNPL, ZNF891, NECTIN2, ZNF426,
STIP1, GTF2IRD2, FER, SHPRH, ANKRD12, GUSBP2, YIPF4, ZBTB20, USP5, LPAL2, SF3B4, PGAM1, MYCBP2, SLC25A16, MTRNR2L1, RBSN, RAB35, JPT2, ATM, FLII, LMAN2, ITGB5, VPS13D, ZNF850, ADAM32,
S100A11, SUZ12P1, STARD9, AP1M2, ULK2, CCDC200, CSPG4P12, ESRRA, TK1, LRRC37A2, LSR, RPS6KA4, CEP128, EP400P1, CAPZB, GIGYF2, FAM9B, KANSL1, ALYREF, EFCAB6, ABCA9, SMARCD2, UBE2Z, MOGS, XRN1,
PES1, IFT172, GPR137C, CYC1, RNFT2, SLC25A10, AKT1, PEAK1, ZNF264, GET3, PGBD4, VCP, LCORL, CFLAR, KIR3DX1, VDAC1, NCLN, SURF4, WTIP, HOOK3, NEDD4, ANKRD36C, OAZ1, PCM1, CTNNA1
